Relations of Homo sapiens CIB1 in curated interaction databases, through Pathway Commons

CIB1 interacts with AQP12B (BioGRID) [PMID 33961781]; AURKB (BioGRID) [PMID 21988832]; BBS1 (BioGRID) [PMID 33961781]; CALCB (IntAct/BioGRID) [PMID 32296183]; CASP2 (BioGRID) [PMID 10745097]; CD27 (IntAct/BioGRID) [PMID 32296183]; CDK4 (IntAct/BioGRID) [PMID 21988832]; CEACAM6 (IntAct/BioGRID) [PMID 32296183]; CMTM5 (BioGRID) [PMID 33961781]; CYP26B1 (BioGRID) [PMID 33961781]; DCAF15 (BioGRID) [PMID 31452512]; EDA (BioGRID) [PMID 33961781]; EGLN3 (BioGRID) [PMID 26972000]; EIF4G1 (IntAct/BioGRID) [PMID 32296183]; ELAPOR1 (IntAct/BioGRID) [PMID 32296183]; EXOSC10 (BIND/IntAct/BioGRID/HPRD) [PMID 15231747]; FEZ1 (HPRD) [PMID 11856312]; FUCA1 (IntAct/BioGRID) [PMID 32296183]; GLIS3 (IntAct/BioGRID) [PMID 32296183]; GPR173 (BioGRID) [PMID 33961781]; GRIN3B (BioGRID) [PMID 33961781]; ICAM1 (IntAct) [PMID 32814053]; IFI6 (HPRD) [PMID 15685448]; ITGA2 (IntAct) [PMID 16582881]; ITGA2B (BIND/BioGRID/HPRD) [PMID 9030514, 10358085, 16582881, 24163826].
CIB1 interacts with ITGA5 (BioGRID) [PMID 24163826]; ITGB3 (BioGRID/HPRD) [PMID 9030514, 24163826]; KAT5 (IntAct) [PMID 32814053]; KCNE3 (BioGRID) [PMID 33961781]; LMO3 (IntAct) [PMID 32814053]; LSS (IntAct/BioGRID) [PMID 32296183]; LYPD3 (BioGRID) [PMID 33961781]; MAP3K5 (IntAct/DIP/BioGRID) [PMID 19805025, 29644863]; MAX (BIND) [PMID 12808131]; MYC (BIND) [PMID 12808131]; MYCT1 (BioGRID) [PMID 33961781]; NBR1 (BioGRID/HPRD) [PMID 11856312]; NCK2 (IntAct/BioGRID) [PMID 32296183]; NME4 (IntAct/BioGRID) [PMID 32296183]; NRIP1 (BIND/IntAct/BioGRID) [PMID 15604093, 35914814]; ONECUT3 (IntAct/BioGRID) [PMID 32296183]; OR1D4 (BioGRID) [PMID 33961781]; PAK1 (IntAct) [PMID 16061695]; PAX3 (HPRD) [PMID 11997098]; PAX7 (IntAct/BioGRID) [PMID 32296183]; PCDHB3 (BioGRID) [PMID 33961781]; PIGH (BioGRID) [PMID 33961781]; PLK2 (BioGRID/HPRD) [PMID 10523297, 12651910]; PLK3 (BioGRID/HPRD) [PMID 10523297, 11039900]; PLXNA2 (HPRD) [PMID 12421765].
CIB1 interacts with PRKDC (BioGRID/HPRD) [PMID 9372844, 15190070]; PSEN1 (BIND/BioGRID/HPRD) [PMID 10366599]; PSEN2 (BIND/IntAct/BioGRID/HPRD) [PMID 10366599, 15475008]; PTK2 (BioGRID/HPRD) [PMID 12881299]; RAC3 (BioGRID/HPRD) [PMID 11756406]; SCAF1 (IntAct/BioGRID) [PMID 32296183]; SETDB1 (IntAct) [PMID 32814053]; SLC22A9 (BioGRID) [PMID 33961781]; SLC39A4 (BioGRID) [PMID 33961781]; SMPD2 (BioGRID) [PMID 33961781]; SPRED1 (IntAct) [PMID 32814053]; SSX7 (IntAct/BioGRID) [PMID 32296183]; TERT (BIND/BioGRID/HPRD) [PMID 15190070, 20959453]; TMC5 (BioGRID) [PMID 33961781]; TMC7 (IntAct/BioGRID) [PMID 28514442, 33961781]; TMEM204 (BioGRID) [PMID 33961781]; TMEM95 (IntAct/BioGRID) [PMID 32296183]; TMEM9B (BioGRID) [PMID 33961781]; TSGA10IP (IntAct/BioGRID) [PMID 32296183]; TSPAN8 (BioGRID) [PMID 33961781]; TXN (DIP) [PMID 19805025]; TYROBP (BioGRID) [PMID 33961781]; UBR5 (BioGRID/HPRD) [PMID 12011095]; UPK1A (IntAct/BioGRID) [PMID 28514442]; WAS (HPRD) [PMID 16582881].
CIB1 interacts with WASL (IntAct) [PMID 16582881]; WIPF1 (HPRD) [PMID 16582881]; YWHAG (IntAct) [PMID 32814053]; ZACN (BioGRID) [PMID 33961781]; ZBTB49 (IntAct/BioGRID) [PMID 32296183]; ZDHHC12 (BioGRID) [PMID 33961781]; ZDHHC17 (IntAct/BioGRID) [PMID 24705354].
CIB1 is in a complex with ITGA2B (CORUM) [PMID 9030514]; ITGB3 (CORUM) [PMID 9030514].